Gene set: ligand-gated monoatomic cation channel activity
Species: Homo sapiens
Database: Harmonizome dataset GO Molecular Function Annotations 2025
Link: http://amigo.geneontology.org/amigo/term/GO:0099094
Set type: molecular function
Association: gene-molecular function associations from curated gene annotations
Measurement: association by literature curation

Genes (88):
ANO1, ANO10, ANO6, ASIC1, ASIC2, ASIC3, ASIC4, ASIC5, BEST2, CALHM1, CCDC51, CHRFAM7A, CHRNA1, CHRNA10, CHRNA2, CHRNA3, CHRNA4, CHRNA5, CHRNA6, CHRNA9, CHRNB1, CHRNB2, CHRNB3, CHRNB4, CHRND,
CHRNE, CHRNG, GPRIN1, GRIA2, GRIN3A, GRIN3B, HTR3A, HTR3B, HTR3C, HTR3D, HTR3E, KCNA10, KCNE2, KCNH2, KCNH3, KCNH6, KCNH7, KCNJ1, KCNJ10, KCNJ12, KCNJ13, KCNJ14, KCNJ15, KCNJ16, KCNJ18,
KCNJ2, KCNJ3, KCNJ4, KCNJ5, KCNJ6, KCNJ8, KCNJ9, KCNK1, KCNK6, KCNN1, KCNN2, KCNN3, KCNT1, KCNT2, MCOLN1, P2RX1, P2RX2, P2RX3, P2RX4, P2RX5, P2RX6, P2RX7, PKD1L3, PKD2L1, SCNN1A,
SCNN1B, SCNN1D, SHROOM2, TMEM63A, TMEM63B, TMEM63C, TPCN1, TPCN2, TRPM2, TRPM4, TRPM5, TRPM8, ZACN
